GO term: lipopolysaccharide metabolic process
Species: Pseudomonas aeruginosa PAO1
Database: Gene Ontology annotations
Description: The chemical reactions and pathways involving lipopolysaccharides, a group of related, structurally complex components of the outer membrane of Gram-negative bacteria. Lipopolysaccharides consist three covalently linked regions, lipid A, core oligosaccharide, and an O side chain. Lipid A is responsible for the toxicity of the lipopolysaccharide.
Identifier: GO:0008653
Synonyms: lipopolysaccharide metabolism; LPS metabolic process
Parent terms: is a macromolecule metabolic process; is a liposaccharide metabolic process
Child terms with annotated genes: lipopolysaccharide biosynthetic process (74)
Aspect: biological process
Evidence codes: IDA direct assay

Genes annotated directly (1):
- pagL (lipid A 3-O-deacylase): involved in, IDA PMID:15611102; IDA PMID:16352835; IDA PMID:16632613

Further genes annotated to more specific terms (74):
- wbpH (glycosyltransferase WbpH)
- PA2022 (UDP-glucose 6-dehydrogenase)
- PA4818 (hypothetical protein)
- wbpX (glycosyltransferase WbpX)
- wbpD (UDP-2-acetamido-3-amino-2,3-dideoxy-D-glucuronate N-acetyltransferase)
- PA5457 (hypothetical protein)
- hisF2 (imidazole glycerol phosphate synthase subunit HisF)
- wbpM (nucleotide sugar epimerase/dehydratase WbpM)
- arnE (4-amino-4-deoxy-L-arabinose-phosphoundecaprenol flippase subunit ArnE)
- rmlD (dTDP-4-dehydrorhamnose reductase)
- rmd (oxidoreductase Rmd)
- waaL (O-antigen ligase WaaL)
- wbpA (UDP-N-acetyl-d-glucosamine 6-dehydrogenase)
- PA5456 (hypothetical protein)
- wzm (LPS efflux transporter membrane protein)
- arnF (4-amino-4-deoxy-L-arabinose-phosphoundecaprenol flippase subunit ArnF)
- arnC (undecaprenyl-phosphate 4-deoxy-4-formamido-L-arabinose transferase)
- PA4338 (acyltransferase)
- waaA (3-deoxy-D-manno-octulosonic acid transferase)
- PA3242 (lipid A biosynthesis lauroyl acyltransferase)
- waaF (heptosyltransferase II)
- PA4069 (hypothetical protein)
- PA3157 (acetyltransferase)
- migA (alpha-1,6-rhamnosyltransferase MigA)
- arnD (4-deoxy-4-formamido-L-arabinose-phosphoundecaprenol deformylase ArnD)
- gmd (GDP-mannose 4,6-dehydratase)
- PA1014 (glycosyl transferase family protein)
- rfaE (bifunctional heptose 7-phosphate kinase/heptose 1-phosphate adenyltransferase)
- wzx (O-antigen translocase)
- hisH2 (imidazole glycerol phosphate synthase subunit HisH)
- wzt (ABC transporter)
- PA5001 (hypothetical protein)
- rfaD (ADP-L-glycero-D-mannoheptose-6-epimerase)
- wzz (O-antigen chain length regulator)
- rmlB (dTDP-D-glucose 4,6-dehydratase)
- PA4457 (arabinose-5-phosphate isomerase KdsD)
- algC (phosphomannomutase)
- arnT (4-amino-4-deoxy-L-arabinose lipid A transferase)
- wbpB (UDP-N-acetyl-2-amino-2-deoxy-D-glucuronate oxidase)
- lpxK (tetraacyldisaccharide 4'-kinase)
- rmlA (glucose-1-phosphate thymidylyltransferase)
- PA5455 (hypothetical protein)
- arnB (UDP-4-amino-4-deoxy-L-arabinose--oxoglutarate aminotransferase)
- galU (UTP-glucose-1-phosphate uridylyltransferase)
- waaG (UDP-glucose:(heptosyl) LPS alpha 1,3-glucosyltransferase WaaG)
- PA4425 (phosphoheptose isomerase)
- wbpY (glycosyltransferase WbpY)
- PA0006 (D-glycero-beta-D-manno-heptose-1,7-bisphosphate 7-phosphatase)
- wbpE (UDP-2-acetamido-2-deoxy-3-oxo-D-glucuronate aminotransferase)
- PA5008 (hypothetical protein)
- rmlC (dTDP-4-dehydrorhamnose 3,5-epimerase)
- wbpW (phosphomannose isomerase/mannose-1-phosphate guanylyl transferase)
- PA0938 (hypothetical protein)
- arnA (bifunctional UDP-glucuronic acid decarboxylase/UDP-4-amino-4-deoxy-L-arabinose formyltransferase)
- PA5003 (hypothetical protein)
- lpxA (acyl-[acyl-carrier-protein]--UDP-N-acetylglucosamine O-acyltransferase)
- PA5459 (hypothetical protein)
- PA4517 (hypothetical protein)
- kdsA (2-dehydro-3-deoxyphosphooctonate aldolase)
- PA4458 (hypothetical protein)
- PA1972 (hypothetical protein)
- pslI (biofilm formation protein PslI)
- PA5238 (O-antigen acetylase)
- wbpL (glycosyltransferase WbpL)
- PA5458 (acyltransferase)
- PA3310 (hypothetical protein)
- wzy (B-band O-antigen polymerase)
- wbpK (NAD-dependent epimerase/dehydratase)
- waaC (heptosyltransferase I)
- wapR (alpha-1,3-rhamnosyltransferase WapR)
- waaP (lipopolysaccharide kinase WaaP)
- wbpI (UDP-2,3-diacetamido-2,3-dideoxy-D-glucuronate 2-epimeras)
- kdsB (3-deoxy-manno-octulosonate cytidylyltransferase)
- wbpZ (glycosyltransferase WbpZ)
